ADNP (activity dependent neuroprotector homeobox)
Homo sapiens, ChEA3 tissue library, hematopoietic

Content: genes co-expressed with the factor in samples of this tissue

Co-expressed genes (300):
GS1-388B5.5, AC007253.1, RP11-622C24.1, BRWD1P1, AC069513.1, HCRTR1, RP1-145M24.1, MS4A18, TRA2A, DCLRE1CP1, TSPAN14, CYP21A2, ZNF92, PRMT6, HMGB1P41, USP32, GUCY1A1, NUP133, FANCM, ZNF839P1, RP4-725G10.4, DCLRE1C, GPALPP1, HNRNPH1, KPNA3,
RP11-312B8.2, KLHL24, RTN3P1, RP13-104F24.1, TM7SF2, STYX, AC073310.4, CARHSP1, PGGT1B, VPS54, RIC1, WNT4, GIMAP2, AKNAD1, ZNF136, RP11-333E13.2, RAB42, C4orf46, PRELID3A, XRCC6P5, RP11-574M7.2, APOA2, RP11-460E7.8, MKRN9P, FBXW4P1,
EEF1A1P30, MUC4, OLAH, RP11-140C5.3, IGFL2, CS, RP11-561B11.2, RPL15P3, XRCC6P2, ZNF283, LYG2, CD59, ARL8B, NPFFR1, CHRD, KRT8P41, GRM4, WTAP, PPHLN1, AQP6, OPN1MW, CFAP20DC, SRRD, FBXW10, ZNF100,
FNDC5, AC091633.2, SLC30A2, RRN3P3, FNIP1, HAUS1, RPL7P1, DNAJC18, ZBTB25, RHOH, RPS3AP26, DBX2, TP53AIP1, HAUS1P2, GBP6, RAD52, RP11-23E10.4, FASTKD2, ZNF716, MCMDC2, TIMM10B, LIN52, SMAD1, A1BG, ADRB3,
RPS7P11, DAP3, RP11-123C21.2, RPS3AP6, CAGE1, WBP2NL, LCTL, HERC2P9, RIMKLB, KMT5B, POF1B, CHP1, ASB18, RPS3AP5, KYAT3, AC009967.3, CTD-2192J16.15, RP11-446H18.1, CALHM6, RNASE10, MOGAT3, TLL2, MEIS3, MAPK13, RP11-552F3.12,
NIFK, ZNF213, EEF1A1P6, CCNB3P1, PCDHB13, GALNT9, XRCC6P1, SLC11A2, FAM133DP, WNK4, IQANK1, RGPD1, CRIP1P2, CCDC40, TFAP4, WDR17, COX6B2, CNR2, DRAXIN, HERC2P8, AC079250.1, RP11-175B9.3, NIFKP2, AC092651.1, EEF1A1P11,
FAM110D, MCOLN3, RP11-253E3.1, PI4K2B, ART2P, RPS6P20, GGT6, ADAMTS7P4, GALNT16, RPL3P2, AC073065.3, EEF1A1P13, FAM197Y3, VPREB1, STAC2, RPL7P9, YTHDC2, SLC29A4, FLJ42102, HAP1, AKR1C6P, RP11-16F15.2, FAM9C, HERC2P5, EEF1A1P9,
SULT2A1, PABPC1P3, CIAO3, CLMN, RP11-124D2.7, TMEM130, TYRO3, TRMT10A, ADAM29, ABCB5, GOLIM4, CYP4F8, GTF2IRD1, SLC28A2, PDS5B, KIR3DX1, RPL23AP65, ZSCAN10, PAFAH1B2, RAB33B, DPPA3, PAEP, ASGR1, GINM1, HRH1,
TMCO2, FRMPD2, SLC1A6, SHC1P2, AC007906.1, GRAMD2A, CCDC27, KCNC2, ARHGEF4, EEF1A1P19, SHE, C3orf70, GPBP1, FLG2, CLDN4, TOR1AIP2, DNM1P51, ZNF101, AC010468.1, MRPS17, ANKRD40, EAF1, PRKN, HSD17B7, TTC16,
SYP, CDCA7L, ANKRD34C, SYDE2, RP3-468K18.7, THUMPD3, RP1-296G17.3, ZNF169, SLC22A11, PDE4C, TBX19, GLB1L3, TTC23, CHD1, H3P16, PLCD3, SERF1A, MIR9-1HG, FER1L5, OTUD6A, TAC4, HAMP, SAMD5, NIFKP6, PCDHA10,
AC016712.1, SYNE4, LRRC74B, RP11-100N21.1, PCDHA5, RP11-483G21.3, STK33, SLC13A1, PPP6R3, PIPOX, RP11-25I15.1, GPLD1, PTGR2, SYNPO2L, TMC7, PTBP2, NDE1P2, RPGRIP1, MTFMT, GGNBP1, RERG, RPL13AP7, RP11-382D8.5, CELA2A, FGD5P1,
RP11-1277A3.2, TMPRSS11B, LRRC56, Z97634.3, ASB4, KCNAB1, KLHL35, RPL21P119, PGBD5, RP11-288E14.2, PROSER3, MYH7B, ACTBP7, OR13I1P, ZNF578, SCLY, CDC42P6, ZNF969P, NADK2, EEF1A1P4, STRIP1, ACTBP2, ACOXL, OSBPL2, NPM1P32
